GO Biological Process Annotations 2023
Organism: Homo sapiens
Source: Harmonizome
curated annotations of genes with biological processes

NAA20, NAA80 (N-terminal peptidyl-glutamic acid acetylation; The acetylation of the N-terminal glutamic acid of proteins to form the derivate acetyl-glutamic acid. (Gene Ontology, GO_0018002))
AKIRIN1, EPHB1, MSTN, MYOCD, SIX4 (negative regulation of skeletal muscle cell differentiation; Any process that stops, prevents or reduces the frequency, rate or extent of skeletal muscle cell differentiation. (Gene Ontology, GO_2001015))
TNFRSF11A, TNFSF11 (TNFSF11-mediated signaling pathway; A series of molecular signals initiated by the binding of tumor necrosis factor ligand superfamily member 11 (TNFSF11) to a receptor on the surface of a cell, and ending with regulation of a downstream cellular process, e.g. transcription. (Gene Ontology, GO_0071847))
BMPR1A (positive regulation of transforming growth factor beta2 production; Any process that activates or increases the frequency, rate, or extent of production of transforming growth factor-beta2. (Gene Ontology, GO_0032915))
AIM2, CASP1 (AIM2 inflammasome complex assembly)
IL10, PARK7, PINK1, RACK1 (negative regulation of hydrogen peroxide-induced neuron death; Any process that stops, prevents or reduces the frequency, rate or extent of hydrogen peroxide-induced neuron death. (Gene Ontology, GO_1903208))
FXN, NFS1 (iron incorporation into metallo-sulfur cluster; The incorporation of iron into a metallo-sulfur cluster. (Gene Ontology, GO_0018283))
GAB1 (endothelial cell chemotaxis to vascular endothelial growth factor)
AMT, GCSH, GLDC (glycine catabolic process; The chemical reactions and pathways resulting in the breakdown of glycine, aminoethanoic acid. (Gene Ontology, GO_0006546))
DNAJC13, SORL1 (regulation of early endosome to recycling endosome transport; Any process that modulates the frequency, rate or extent of early endosome to recycling endosome transport. (Gene Ontology, GO_1902954))
CACNB2 (positive regulation of calcium ion transmembrane transport via high voltage-gated calcium channel)
BMPR1A (regulation of neural crest cell differentiation)
DGKQ, HPGD, IQGAP2, PLEK (thrombin-activated receptor signaling pathway; The series of molecular signals generated as a consequence of a thrombin receptor binding to one of its physiological ligands. (Gene Ontology, GO_0070493))
CBLN1, LHFPL4, SEMA4A, SEMA4D (regulation of inhibitory synapse assembly)
F2, HES5, LDLR, NOG, NR1D1, TREM2 (negative regulation of astrocyte differentiation; Any process that stops, prevents, or reduces the frequency, rate or extent of astrocyte differentiation. (Gene Ontology, GO_0048712))
B2M, HFE (positive regulation of transferrin receptor binding)
CD300A, CD84, LGALS9 (negative regulation of mast cell degranulation; Any process that stops, prevents, or reduces the rate of mast cell degranulation. (Gene Ontology, GO_0043305))
MAPKBP1 (negative regulation of defense response to bacterium; Any process that stops, prevents or reduces the frequency, rate or extent of defense response to bacterium. (Gene Ontology, GO_1900425))
APOA1, APOA4, ENPP7, PRAP1 (regulation of intestinal lipid absorption)
B2M, BMP6, F3, HFE, TFAP2A, TFR2 (cellular response to iron ion; Any process that results in a change in state or activity of a cell (in terms of movement, secretion, enzyme production, gene expression, etc.) as a result of an iron ion stimulus. (Gene Ontology, GO_0071281))
MET, SNCA, STMN1 (regulation of thrombin-activated receptor signaling pathway; Any process that modulates the frequency, rate or extent of a thrombin receptor signaling pathway activity. A thrombin receptor signaling pathway is the series of molecular signals generated as a consequence of a thrombin receptor binding to one of its physiological ligands. (Gene Ontology, GO_0070494))
ATM, ATR (positive regulation of telomerase catalytic core complex assembly)
TNFRSF11A, TNFSF11 (positive regulation of fever generation by positive regulation of prostaglandin secretion; Any process that increases the rate or extent of fever generation via positive regulation of the frequency, rate or extent of the regulated release of a prostaglandin from a cell. (Gene Ontology, GO_0071812))
SNCA (negative regulation of mitochondrial electron transport, NADH to ubiquinone; Any process that stops, prevents or reduces the frequency, rate or extent of mitochondrial electron transport, NADH to ubiquinone. (Gene Ontology, GO_1902957))
NSFL1C, RANBP1, UBXN2B (positive regulation of mitotic centrosome separation)
GAL, GALR2 (positive regulation of large conductance calcium-activated potassium channel activity; Any process that activates or increases the frequency, rate or extent of large conductance calcium-activated potassium channel activity. (Gene Ontology, GO_1902608))
SLC35A1 (CMP-N-acetylneuraminate transmembrane transport; The directed movement of CMP-N-acetylneuraminate into, out of or within a cell, or between cells, by means of some agent such as a transporter or pore. (Gene Ontology, GO_0015782))
ABCB7 (iron-sulfur cluster export from the mitochondrion)
LOC101929726, NSF, MYMK (plasma membrane fusion; The joining of two or more lipid bilayer membranes that surround a cell. (Gene Ontology, GO_0045026))
GRN, IRGM, MCOLN1, PPP3CB (positive regulation of lysosome organization)
